Transcription factor: ZNF790 (zinc finger protein 790)
Species: Homo sapiens
Database: ChEA3 tissue library, urinary
Content: genes co-expressed with the factor in samples of this tissue

Co-expressed genes (300):
ZNF573, ZNF546, ZNF529, ZNF605, ZNF417, SMIM8, ZNF765, ZNF345, TIMM23B, ZFP30, SUGT1, ZNF268, ZNF283, ZNF566, RP11-252A24.2, DET1, POLR1HASP, ZNF543, TAOK1, GTF2IP12, MCM9, MCPH1, BMS1P1, GPATCH2L, ZFP14,
ZNF780B, RP11-849H4.2, ALG10B, ZNF564, STXBP4, RRN3P1, ZNF549, ZNF708, ZNF525, MTERF1, ZNF234, ZNF813, ZNF154, GAN, DTWD1, ALG10, ZNF611, ZC3H12B, VDAC1P8, DMAC2L, ZNF567, ZNF808, ZNF761, ZNF264, ZNF451,
ZFP82, PKD2L2, ZNF544, ZNF568, DLEU1, KRT18P31, ZNF570, SLC35A3, PGGT1B, ZNF100, ZNF254, RP11-33B1.1, CTD-2026D20.3, ZNF28, RP11-1023L17.1, TRMT44, ESR2, ZNF260, PUS7L, ZNF780A, ZNF772, ZNF321P, ZNF470, ZBTB37, DUSP19,
ZNF518A, LCOR, CROCCP3, BMS1P2, RSKR, RP3-472M2.2, ZNF587B, C2orf92, RP3-449O17.1, LRRC37B, ZC3H10, ERCC4, ZNF225, HMGN2P46, ZNF614, ZNF37A, ZNF75D, CA5B, ARL17B, DIP2C-AS1, ZNF845, CSPG4P12, TTC5, ZNF571, LIMD1,
ZNF555, ADAT1, ZNF273, ZNF286B, LDHAL6FP, TMEM161B, RP1-283E3.4, CACNB2, NHLRC2, TULP4, CTD-2554C21.2, SPDYE5, ZNF714, UBE2Q2P1, ZNF20, LINC01347, LHX4, NBPF1, ZNF224, ZNF140, ZNF107, MKRN3, LRRC37BP1, WHAMMP3, USP3,
ZNF850, SLC9A7, ZNF460, PIGL, SUZ12P1, RP11-226E21.4, AC002429.5, ZNF8, GPR37L1, MRPS31P5, SCIMP, TMEM191C, PROX2, HYCC2, SMG1, ZNF615, GUSBP2, HAPSTR1, POLK, SLC71A3P, ZNF548, ZNF493, LINS1, ARK2N, PRR4,
CASP8AP2, SYNJ2BP, TPTEP1, BRI3BP, RP11-646I6.3, RBM12B, ZNF829, SUGT1P3, NUTM2B, CHFR, ZNF583, ZNF81, PFN1P2, INTS6, ZNF736, ZNF891, PARGP1, CATSPERB, ZNF551, ZNF596, ZNF490, JRK, ADAM20, RP11-504P24.3, Z97634.3,
LINC00680, LRP2BP, CCDC32, ZNF461, RSU1P2, ZNF969P, ZNF519, ALOX12P2, SBF2, USP6NL, ZNF507, SFT2D2, SLX4, NKAPP1, FAM204A, PHLPP2, GDAP2, ZNF19, KRABD4, ZNF550, ZNF562, MGA, RP11-705C15.2, AC006116.20, GK5,
FAM149B1, RP11-381O7.3, METTL15, ANGEL2, INSL6, SMG1P1, TPTE2P2, CH17-472G23.2, ZNF814, THADA, CARD14, ZNF718, ZNF430, IPO5P1, TIRAP, ZBTB35, PIAS2, ZNF816, LRRC37A3, ZNF586, IFT38, ZNF778, ZNF559-ZNF177, PIK3C3, SYDE2,
FRRS1L, ZNF141, ZNF207, TAF1D, ZNF776, ZC3H6, SPDYE1, GANC, ZNF429, ZNF99, UBN2, N4BP2L2, FSD2, TOGARAM1, ZNF284, NPM1P26, CSNK1G1, ZNF675, SCAI, TAF1, XKR5, TMEM236, SMG1P2, ZNF678, RP11-428G5.7,
PGAM1P5, ZNF600, LONP2, ZNF785, MOCS3, GTF2IP7, SETMAR, RAD9B, AC093642.5, LRRC37A17P, ERVFRD-1, ZNF506, BORCS5, ZNF616, SLC25A51, MLANA, FER1L5, POU5F2, ZNF383, SPPL2A, HMBOX1, ZNF442, SMIM31, FBXL13, REV3L,
TPM3P9, CC2D2B, ZNF426, ATP6AP1L, RP5-1021I20.4, ARHGAP11B, ZNF280D, ZNF37BP, CTC-527H23.1, GRM3, ZNF235, ZFX, HELB, ZNF585A, SENP8, DCLRE1C, AC025335.1, C6orf163, CTD-3105H18.18, TAS2R13, LRRC8B, RP11-114M5.1, CTB-20D2.1, SMG1P7, TAS2R30
